GO term: 'de novo' cotranslational protein folding
Species: Candida albicans SC5314
Database: Gene Ontology annotations
Description: The process of assisting in the correct noncovalent assembly of the ribosome-bound nascent chains of a multidomain protein whilst other parts of the protein are still being translated.
Identifier: GO:0051083
Synonyms: 'de novo' co-translational protein folding; multidomain protein assembly; nascent polypeptide association
Parent terms: is a 'de novo' protein folding
Aspect: biological process
Evidence codes: IBA biological aspect of ancestor

Genes annotated directly (3):
- CAALFM_CR09240CA (uncharacterized protein): involved in, IBA
- ZUO1 (zuotin): involved in, IBA
- CAALFM_C700210CA (uncharacterized protein): involved in, IBA
